UTP:glucose-1-phosphate uridylyltransferase activity
Saccharomyces cerevisiae S288C, Gene Ontology annotations

Catalysis of the reaction: alpha-D-glucose 1-phosphate + UTP = diphosphate + UDP-D-glucose.

Identifier: GO:0003983
Parent terms: is a UTP-monosaccharide-1-phosphate uridylyltransferase activity
Aspect: molecular function
Evidence codes: IBA biological aspect of ancestor; IDA direct assay; IEA electronic annotation; IMP mutant phenotype; RCA reviewed computational analysis

Genes annotated directly (2):
- UGP1 (UTP glucose-1-phosphate uridylyltransferase): enables, IDA PMID:22132858; IDA PMID:40178507; IMP PMID:7588797; IEA; 3 more
- YHL012W (UTP--glucose-1-phosphate uridylyltransferase): enables, IEA; IBA; RCA (part of carbohydrate biosynthetic process; occurs in cytosol; has input hydron; has input UTP(4-); has input alpha-D-glucose 1-phosphate(2-)); RCA (part of glycogen biosynthetic process; occurs in cytosol; has input hydron; has input UTP(4-); has input alpha-D-glucose 1-phosphate(2-))
